Tmeff1
Mus musculus, miEAA, miRTarBase mature

microRNAs (2):
- mmu-miR-181a-5p
- mmu-miR-7b-5p
